PD231160
Homo sapiens, Probes & Drugs

Targets (9):
- HTT (huntingtin): biochemical pActivity 4.95
- LMNA (lamin A/C): biochemical pActivity 4.5
- NFKB1 (nuclear factor kappa B subunit 1): biochemical pActivity 6.12
- NFKB2 (nuclear factor kappa B subunit 2): biochemical pActivity 6.12
- NPC1 (NPC intracellular cholesterol transporter 1): biochemical pActivity 6.3
- RAB9A (RAB9A, member RAS oncogene family): biochemical pActivity 5.55
- RELA (RELA proto-oncogene, NF-kB subunit): biochemical pActivity 6.12
- RORC (RAR related orphan receptor C): biochemical pActivity 5.52
- SMN1 (survival of motor neuron 1, telomeric): biochemical pActivity 4.95
